# protein ADP-ribosyltransferase-substrate adaptor activity

Organism: Rattus norvegicus
Source: Gene Ontology annotations
Aspect: molecular function
Evidence codes: IEA electronic annotation; ISO sequence orthology; ISS sequence or structural similarity

An enzyme-substrate adaptor that bings together a protein ADP-ribosyl transferase and its substrate.

Genes annotated directly (4):
- Dtx3l (deltex E3 ubiquitin ligase 3L): enables, IEA; ISO
- Hpf1 (histone PARylation factor 1): enables, ISO
- Nmnat1 (nicotinamide nucleotide adenylyltransferase 1): enables, ISO
- Nmnat2 (nicotinamide nucleotide adenylyltransferase 2): enables, ISS; ISO

Identifier: GO:0140768
Parent terms: is a enzyme-substrate adaptor activity
